microRNA set: Alveolar epithelial cells
Species: Homo sapiens
Database: miEAA, Published cell specific mature

microRNAs (2):
hsa-miR-449a, hsa-miR-449c-5p
